# positive regulation of cell migration involved in sprouting angiogenesis

Organism: Homo sapiens
Source: Harmonizome dataset GO Biological Process Annotations
Set type: biological process
Association: gene-biological process associations from curated gene annotations
Measurement: association by literature curation

Any process that increases the frequency, rate or extent of cell migration involved in sprouting angiogenesis. Cell migration involved in sprouting angiogenesis is the orderly movement of endothelial cells into the extracellular matrix in order to form new blood vessels contributing to the process of sprouting angiogenesis. (Gene Ontology, GO_0090050)

Genes (7):
PTGS2 SRPX2 HDAC9 CIB1 FOXC2 HDAC7 VEGFA

Link: http://amigo.geneontology.org/amigo/term/GO:0090050
